Organism: Xenopus laevis
Source: Gene Ontology annotations
Aspect: molecular function
Evidence codes: IEA electronic annotation

Genes annotated directly: enables, IEA (4):
acss1.L, acss1.S, acss2.2.L, acss2.L

GO term: AMP binding
Binding to AMP, adenosine monophosphate.
Identifier: GO:0016208
Parent terms: is a adenyl ribonucleotide binding; is a anion binding; is a cation binding
